# pyridoxal kinase activity

Organism: Mus musculus
Source: Gene Ontology annotations
Aspect: molecular function
Evidence codes: IBA biological aspect of ancestor; IDA direct assay; IEA electronic annotation; ISO sequence orthology; ISS sequence or structural similarity

Catalysis of the reaction: ATP + pyridoxal = ADP + pyridoxal 5'-phosphate.

Genes annotated directly (1):
- Pdxk (pyridoxal (pyridoxine, vitamin B6) kinase): enables, IDA (part of vitamin B6 metabolic process; has input pyridoxal; has output pyridoxal 5'-phosphate(2-)) PMID:33318193; IEA; ISS; IBA; 1 more

Identifier: GO:0008478
Parent terms: is a kinase activity; is a phosphotransferase activity, alcohol group as acceptor
